# DNA replication-dependent chromatin assembly

Organism: Caenorhabditis elegans
Source: Gene Ontology annotations
Aspect: biological process
Evidence codes: IBA biological aspect of ancestor; IEA electronic annotation

The formation of nucleosomes on newly synthesized DNA, coupled to strand elongation.

Genes annotated directly (1):
- chaf-2 (CAF1B/HIR1 beta-propeller domain-containing protein): involved in, IEA

Genes annotated directly: involved in, IBA (5):
asfl-1, chaf-1, nasp-1, nasp-2, unc-85

Identifier: GO:0006335
Parent terms: is a chromatin organization
